Organism: Homo sapiens
Source: Harmonizome
Biomolecular interactions between metabolites and proteins, such as processing enzymes, curated from literature

Mesoridazine: CYP2D6, DRD2, HTR2A
Bopindolol: ADRB1, ADRB2, ADRB3, HTR1A, HTR1B
3-Sulfinoalanine: CDO1, CSAD, GAD1, GAD2, GOT1, GOT2
Fluorescein: ABCB11, ABCC1, CYP1A1, SLC22A6
Mitomycin: ABCB1, POR
Sildenafil: CYP2C9, PDE11A, PDE2A, PDE5A
Deoxyribose 5-monophosphate: DERA, DNPH1, PGM2, RBKS
cyclic GMP-AMP: CGAS
  An organophosphate oxoanion obtained by deprotonation of the phosphate OH groups of c-GMP-AMP; major species at pH 7.3. (Chemical Entities of Biological Interest Ontology, CHEBI_71501)
CDP-DG(18:1(11Z)/16:0): CDIPT, CDS1, CDS2, PGS1
5-Phosphoribosylamine: GART, PPAT
Pancuronium: BCHE, CHRM2, CHRM3, CHRNA2, SLC22A1
  A steroid ester in which a 5alpha-androstane skeleton is C-3alpha- and C-17beta-disubstituted with acetoxy groups and 2beta- and 16beta-disubstituted with 1-methylpiperidinium-1-yl groups. It is a non-depolarizing curare-mimetic muscle relaxant. (Chemical Entities of Biological Interest Ontology, CHEBI_7907)
Cinitapride: HTR1A, HTR2A, HTR4
CL(20:4(8Z,11Z,14Z,17Z)/20:1(11Z)/18:2(9Z,12Z)/18:2(9Z,12Z)): APOH, CRLS1, LCLAT1
Metyrapone: ABCC3, CYP11B1, CYP11B2, CYP2A6, CYP2E1, CYP3A4
Streptozocin: ABCB1, ABCC2, SLC2A2
(S)-3-Hydroxy-N-methylcoclaurine: TYR
  An isoquinoline alkaloid having a tetrahydroisoquinoline core with 3,4-dihydroxybenzyl, methoxy and hydroxy groups at the 1-, 6- and 7-positions respectively; major species at pH 7.3. (Chemical Entities of Biological Interest Ontology, CHEBI_17079)
(S)-lipoic acid: ACSM1, LIAS, LIPT1, POR, SLC5A6
  The (S)-enantiomer of lipoic acid. Not found in nature, it may exert detrimental effects on biosystems. (Chemical Entities of Biological Interest Ontology, CHEBI_43796)
Hexafluronium: BCHE
Sulfathiazole: CYP19A1
  A 1,3-thiazole compound having a 4-aminobenzenesulfonamido group at the 2-position. (Chemical Entities of Biological Interest Ontology, CHEBI_9337)
Azacitidine: CDA, DNMT1
Josamycin: CYP3A4
Zymosterol intermediate 2: DHCR24, EBP
  A 3-oxo steroid that has formula C27H42O. (Chemical Entities of Biological Interest Ontology, CHEBI_52386)
PG(18:3(9Z,12Z,15Z)/20:3(8Z,11Z,14Z)): LPGAT1
Amlodipine: CA1, CACNA1B, CACNG1, CYP3A4
  A fully substituted dialkyl 1,4-dihydropyridine-3,5-dicarboxylate derivative, which is used for the treatment of hypertension, chronic stable angina and confirmed or suspected vasospastic angina. (Chemical Entities of Biological Interest Ontology, CHEBI_2668)
Diadenosine tetraphosphate: NUDT2
Dexmedetomidine: ADRA2A, CYP1A1, CYP1A2, CYP2D6, CYP2E1
Griseofulvin: CYP1A2, CYP3A4
  Antibiotic produced by Penicillium griseofulvum. (Chemical Entities of Biological Interest Ontology, CHEBI_27779)
Hexachlorophene: GLUD1, SDHD
Mercaptopurine: ABCC4, ABCC5, HPRT1, TPMT, XDH
  A member of the class of purines that is 6,7-dihydro-1H-purine carrying a thione group at position 6. (Chemical Entities of Biological Interest Ontology, CHEBI_50667)
Tetrahydropteroyltri-L-glutamate: MTR

Collection: HMDB Metabolites of Enzymes
